Organism: Homo sapiens
Source: Gene Ontology annotations
Aspect: molecular function
Evidence codes: IBA biological aspect of ancestor; IEA electronic annotation; IPI physical interaction

Genes annotated directly (6):
- TGFB1I1 (transforming growth factor beta 1 induced transcript 1): enables, IPI with UniProtKB:Q8C310 PMID:19855388
- SLIT3 (slit guidance ligand 3): enables, IPI with ROBO2 PMID:15207848; IPI with ROBO1 PMID:15207848; IBA; IEA
- MYO9B (myosin IXB): enables, IPI with ROBO1 PMID:26529257
- LGR6 (leucine rich repeat containing G protein-coupled receptor 6): enables, IBA
- SLIT1 (slit guidance ligand 1): enables, IPI with ROBO2 PMID:15207848; IPI with ROBO1 PMID:15207848; IBA; IEA
- SLIT2 (slit guidance ligand 2): enables, IPI with UniProtKB:O55005 PMID:10102268; IPI with UniProtKB:Q9QZI3 PMID:10102268; IPI with ROBO2 PMID:15207848; IPI with ROBO1 PMID:15207848; 3 more

GO term: Roundabout binding
Binding to Roundabout (ROBO) receptor, a transmembrane receptor.
Identifier: GO:0048495
Parent terms: is a signaling receptor binding
